Compound: PD081396
Species: Homo sapiens
Database: Probes & Drugs

Targets (6):
- BTK (Bruton tyrosine kinase): biochemical pActivity 4.64
- CDK2 (cyclin dependent kinase 2): biochemical pActivity 4.8
- IKBKB (inhibitor of nuclear factor kappa B kinase subunit beta): biochemical pActivity 7.96
- CHUK (component of inhibitor of nuclear factor kappa B kinase complex): biochemical pActivity 6.57
- IKBKE (inhibitor of nuclear factor kappa B kinase subunit epsilon): biochemical pActivity 4.77
- ITK (IL2 inducible T cell kinase): biochemical pActivity 4.77
